Organism: Homo sapiens
Source: Harmonizome dataset Allen Brain Atlas Adult Human Brain Tissue Gene Expression Profiles
Set type: tissue
Association: gene-tissue associations by differential expression of gene across tissues
Measurement: gene expression by microarray

High expression (762):
GATA2, C1QTNF7, BAZ1A, TAC3, FEV, GATA3, SPRR1B, ACTL8, PBX3, TPH2, NDNF, FGD5, CP, SLC6A4, LOC90246, CA5B, NXPH2, CRYBA2, KRTAP19-2, CD36, TNFSF4, NALCN, FMO3, CD44, EIF2AK1,
CERS1, FGL1, PRSS36, SLC17A8, USP32, STON1, SLC6A5, MATN2, SPRR2G, DNAJC21, HSD17B7, PRR20A, TMEM41B, SGCD, SBSPON, PRDM5, CABCOCO1, PXDC1, HSD17B7P2, LMX1B, CRISPLD1, TRIM16, PLIN3, CDNF, TBC1D15,
SUMF2, KLRB1, EOGT, CSDE1, SNORC, FLVCR1-DT, CAPS, MBP, SNX31, NOX5, GPC3, GRP, FOXN2, TMBIM4, SMU1, FAM225B, FAM181B, PADI6, GFAP, SERPINI2, CATSPERT, SEC61A2, DDC, FAM221A, WNT5A,
DBI, AGPAT5, EME2, GOLIM4, AEBP1, TJP2, WWTR1, OPRM1, NMB, DNAH9, MAB21L2, CALCR, CYP4F12, TNC, OR8B12, SLC16A4, PGPEP1, WDR49, MSMO1, EXO1, HTR1A, TIMCC, CYP51A1, RNF149, ADPGK,
NADSYN1, CCDC141, SNX27, FOXA2, P4HA1, NLRP2, PICSAR, PYCR1, PENK, HSPE1, CALCRL, CHST6, CPS1, AFDN-DT, CDK2AP1, HK2, AQP1, SPPL2C, AMIGO2, DICER1, RABL3, ABO, PHEX, PRDX6, KCNS3,
CYP4F11, SENP2, TRH, INTS13, IFT54, CHODL, NDUFAF3, RGS2, SYNM, FGD3, ACAD11, DNAJC8, GALNT15, CCNK, PMFBP1, GPX8, FIRRE, MAP4, DTNA, SALL3, COL18A1, NCOA4, KLHL21, WDR45B, GLIPR1L2,
LIMCH1, MT1F, LOC644450, DYNLT3, UBE2Q2, SNX19, CLCN3, DEGS1, ERBB2, F5, MTTP, ATPSCKMT, ST6GALNAC2, GNPTG, KCNN4, SLC35A5, SGPL1, LANCL1, MARCHF2, VCF2, PHLDA1, FAT1, ACADM, CD59, LOC642441,
GRHL3, TMA16, C4A, FHIP2B, HYPK, RABEP2, SMAD2, GCH1, DDR2, PLCD3, CCDC163, ZG16B, ELOVL6, BCAR3, BAALC-AS2, PRIM2, PON3, SLC25A35, YKT6, AGA, LOC100131564, MKS1, NUPR1, SAMD4A, PEX19,
SCD, PMP2, CFAP126, LOC646890, MYO1A, ADAMTS9, SFRP4, STK3, PGGHG, FRMD3, WEE2-AS1, IL18, USP17L8, OCIAD1, NRBP2, CRYL1, TTN, PTPRH, SLC6A9, ZDHHC15, TCEANC2, DNAJC27, HOXB2, CD109, AGT,
ZNHIT6, KLC1, PCED1B, ARCN1, SLC25A21-AS1, OR4N2, AK9, ANTXR1, MVK, CRIPTO3, MAOB, ABHD5, FIBIN, OSGIN2, CPD, SHOX2, BCO2, DHRS4-AS1, CSF2RA, EBAG9, ACER3, SMC2, LGR5, C2orf76, SCGB1D1,
ZNF404, SWSAP1, RABEP1, CNGA3, MACF1, NXPH1, TRIM34, FDFT1, CPOX, SLC18A2, THAP9, HAND2, ZWILCH, GXYLT1, PROM2, CD99, PBLD, PDE11A, C5orf15, ITGAX, THBS2, EXOC2, ARHGAP21, CTDP1, CD72,
PTPN21, AKIRIN1, ANKIB1, DST, PDIA4, OR4N3P, EHF, ENTREP1, IRAK3, PAIP2B, KCNMB2, DMRTA2, ZC2HC1C, NME9, SLC25A29, VSTM2B, DPYS, PAX8, IL6ST, SERPINA3, HUWE1, SCCPDH, FAM111A, AP5M1, TRAK2,
FGF14-AS2, URB1-DT, CEP135, MAFF, DYNC1LI2, AMACR, TRAF3IP2, PYGL, JPT2, AKR1C4, SLC11A2, VLDLR, RIMOC1, GON7, GRB10, MRPL19, HSPB8, NTAN1, DFFA, RAB7B, DNAI4, MVB12B, RBM11, ZNF383, IL37,
ARHGAP24, ST8SIA4, SMAD9, LOC100049716, UAP1L1, MUSTN1, SMOX, HOXA3, TP53INP2, ITPKB, DYNLRB2, LAMP5, LIMD1, SRD5A3, NPB, DENND2A, NEK3, DDIT4L, TMEM170A, DRC9, SLC66A3, WSB1, DPYD, MIR3667HG, KIF5B,
PUDP, RIBC1, SPOPL, TXNIP, PRKX, CRKL, NPHP3, EPCIP, RNF213, DPY30, ARLN, HOXA2, TFF3, TMCO4, SLC14A1, PIRT, CRACD, FTH1, HINT3, HEMK2, ZNF713, BTBD8, CNIH4, SPAG9, FGF7P6,
XIST, GAB2, KRT1, XPNPEP3, PSTPIP1, CCDC8, GLIPR2, DPYSL3, DENND5A, GALNT3, DLEC1, IFNGR1, PLGRKT, ATP13A4, DPF2, APPL2, PHYHD1, FTSJ3, ZNF471, CDC73, MGC16275, ST13P1, PLEKHM3, ANG, ARHGAP42,
GTF2IP1, DDR1, GEMIN5, TMEM245, TNKS, PDK4, GASK1A, PARN, SVIL, DIS3L, POC1B, SAMD8, SP140, INSIG1, GLIS3, SLFN5, INA, DPH3, HOXA4, PDIA3, PPTC7, GLTPD2, CHKA, MT1G, SPACA9,
FAM95C, DSC2, ANP32BP1, TCFL5, IL18R1, EFCAB11, PTTG1IP, CFAP43, CATSPER3, PLCD1, PIGN, APOBEC3G, GPBP1L1, PLA2G4E, MEIS2, AKAP13, NRSN1, FGD4, DPH3P1, KIAA1755, TCEA3, DNAAF19, UTS2, MAFIP, PDLIM4,
EDIL3, EFCAB14, SEMA6D, ID3, RASSF9, HOXB3, HOXD3, GALNT4, MKLN1, MTURN, ARFGEF1, SRP14, SLC9B1P1, NFASC, ABCA6, WDFY2, SQLE, TBC1D5, ANGPTL4, ZNF705A, MT1L, LAPTM4A, CLDND1, CYP7B1, LRRC46,
WDFY4, SNX18, CCNE2, ACAT2, HCRTR2, ACBD5, SLC25A32, SAMD11, TMEM167B, SORD, SNX16, IL36R, LOC100130691, ADPRH, DCAF17, LRP2, CBFB, C2CD2, STRADB, FAM167A, DYNC1H1, FZD2, PFKFB2, BMP2K, ARHGEF6,
RPP25, DDX3X, ZDHHC20, TMEM231, RHOQP3, SACM1L, CPED1, LOH12CR2, C5orf22, YIPF6, CCNI2, NUDT21, ZMPSTE24, GEM, GAB3, FADS2, USP31, PSEN1, CPAMD8, MFRP, ST8SIA1, CASC2, SPG21, FGF7, MROH7,
PHLDA3, PIGW, RNF139, DACH1, BBOX1, SLC7A6, LIMK2, IL17RD, TEX15, DNAH12, FADS1, APLNR, MAPKAP1, ZKSCAN2, RFX4, TSPAN3, FAM149B1, SLC27A6, AEN, GPC5, SRPX, TPGS2, LPAR4, ZNF664, LOC100129034,
CRYAB, ITGA7, KLHL6, HLA-DMB, PGRMC2, FKBP2, NSUN3, THSD7B, PNPT1, PRELID3B, EFHB, WDR48, GYG1, CPEB2, LOC283788, MILR1, HSPA6, HADHA, ERLIN2, RCBTB2, OR2A9P, PACS2, MIPEP, STAMBP, ZNF271P,
TWF1, PDZD8, SUDS3, CCDC50, ECM2, RECQL5, CCDC126, TXNRD1, TTLL4, TMEM97, CASS4, ACKR2, LTBP1, TDH, PDCL3, TMBIM1, SCG2, TAPBPL, LYPD5, WNK3, UBE4A, APIP, WASF2, NBR1, SCARB2,
HOXB6, YAP1, PLAU, PYROXD2, NCR2, PFDN2, SHC4, NTN1, PALLD, C19orf18, CD63, ADCY3, PDE6B, MIPOL1, LOC732272, KPNB1, PKP4, SLC22A3, GHITM, EMP1, SLC7A1, SNAP23, S100A13, ATP10B, NKX2-2,
KEAP1, DRC3, CCDC17, MYOF, COX7A2L, SPAG8, NUP50, EMILIN2, NPNT, HOXD1, CDC25A, SULF2, PLPP1, HILPDA, CFAP70, ERBIN, DNAJA4, TAOK1, DMRTC2, ST13P18, LETR1, FAN1, AP3M1, ADAM28, CPS1-IT1,
FGF10, SEPTIN10, ENY2, MGME1, LMAN1, MAP3K7, SEPTIN2, CHADL, DNAI3, RHOC, CTNNA3, NPL, DHFR, GRAMD2B, TMEM191C, ADGRL4, IMPG2, TMEM87B, PRCP, AK7, PODN, DNAJC18, TALDO1, LPCAT2, PGM3,
ESYT2, PPP1R12B, AKAP6, SAXO6, NT5C2, MIR17HG, SMO, GARIN1A, PLCH1, UVRAG, TCP1, LOC100131170, SLC3A2, BEST1, ADAMTS4, RASL12, GCLM, DMAC2L, CKMT2, OGFRL1, ANKRD50, AKR1C1, TAF3, NXT2, CHP2,
JKAMP, CD46, BMP5, CWC15, S100B, TOM1L1, ARHGAP19, NSUN6, TMEM165, CD8A, TPH1, HSPA9, CPEB1, PPIL3, VSTM4, TRIM58, FIGNL1, CLEC1A, LACC1, ANKRD18A, NDST4, GBP7, NKX2-8, MOCS1, OTP,
SEMA3B, EVI2B, TDRD12, SAMD3, CCNB3, ADIPOR2, SUGT1, DEFB121, DHRS4, SOX9-AS1, ITGB7, SGSM1, C17orf67, SECISBP2L, RERGL, MSH2, DNAJB6, HHATL, BPNT2, SDSL, CPXM2, SMOC2, SCRN1, ADIPOR1, ERI2,
MT1X, CD84, CCDC9B, HYDIN, RTL9, TICAM2, NARS2, LOC646999, CEACAM1, MOBP, TIMMDC1, DOCK8

Low expression (810):
PCDHB18P, KMT2D, KCNK4, ISL1, WFDC5, LOC100128416, FIBCD1, MEN1, ANAPC1, ZNF552, TNNT3, IRF2BP1, PKP2, CD300LD-AS1, ARPC3P3, DUSP8P1, SP5, CLMB, FKBPL, OR7G2, USP44, PFN3, RPS4Y2, CTAGE1, FAM238C,
CEACAM19, LOC100132249, EDDM3A, HPX, TTYH3, DGKH, SMARCB1, AGBL3, C7orf57, U2AF2, NAT14, CCDC9, ORC6, PSPN, RDH13, ADAMTS2, ITGB1BP2, H4C2, TYSND1, DDX19A, OGFR, TPTE2P3, RIPPLY3, BTNL10P, UBL4B,
MACC1, PCK2, KCNK13, ZNF718, EPHA4, PCDH1, LYVE1, R3HDM2, TLR9, LINC01556, SETD1B, OMP, CUTALP, RBPMS2, TTTY15, PNPLA7, PF4, TTC16, C1orf74, RBP2, LRWD1, CELA1, CTSE, FUT6, TMEM86B,
SPATA31C1, ARMS2, FLJ30901, DAGLA, FOXN1, IGHMBP2, RPS4Y1, NOP56P2, URGCP, KLHL30, PRLH, KLK8, ZIM2, MSL3B, HABP2, ACTR3BP2, SPDEF, RSRC2, HMGB3P24, WRAP53, DLGAP3, ENSAP3, UPK3A, CIBAR1P2, CHRNB3,
TFE3, ZBTB35, P2RX4, TMEM161A, GMPPB, NEU3, ADM5, EPN1, SPRED3, BUB1B, GBF1, SMYD5, CRYBG1, CSTF2, CEBPA-DT, CACNA1F, VPS18, DRAXIN, KIF18B, JADE2, IMPG1, SIX6, SPMIP3, ZNF48, SLC26A1,
LOC100128164, PRR34, BSPRY, CDK10, SEPHS1P4, SLC25A22, CTAGE6, LINC02694, CIZ1, GABRA6, LRFN1, STAC3, USP9Y, GALE, LOC392352, THTPA, CHD8, UTY, FGF23, TRIT1, FAM133B, EIF1AY, LOC100128361, COL26A1, RGR,
RTN4RL1, LINC00938, GSTA1, SLC25A45, GHRLOS, CREB3L1, BDKRB1, OTUB2, CALML6, HMCN2, FUT5, SPHKAP, HSD17B6, SUMO2, MAPK12, SPDYA, SSU72L6, LOC643438, HLA-L, PRR5-ARHGAP8, CCL4, RPUSD1, TNFRSF4, ZNF177, FNDC11,
CCNB2, MC3R, SPRN, TNFRSF18, ACAP3, AGAP2, CHMP3, SLC17A3, EFCAB3, SNX33, ALOX12B, LOC338667, INSM1, B4GALT3, NR2E1, PNLDC1, GGN, KCNJ9, KDM5C, SLC49A3, HNRNPA0, IMMP1L, MTFMT, SLC68A1, LMTK3,
HELZ, TTTY14, APOC4, TIAM2, MYH14, LALBA, CT47B1, RCOR2, TOR2A, CLCNKA, GRIK5, SOX1, UPK3B, DNAL4, SOBP, PSG3, SMN2, C1QTNF9B, DBP, ACP2, MMP23A, WNT3A, RAI2, PSMA6, BRD4,
NUP35, ZNF205, SF3A2, LINC00923, PCDHB7, TCP1P3, NUFIP1, G6PD, SCNN1D, CCDC187, TFR2, CAPN5, EDC4, TBX10, FLAD1, MBD3, ARFGAP1, FRG1BP, SLC35E4, OR8J1, CHIT1, PDGFRL, LAG3, SMCR8, PTPN4,
PLK5, COLEC11, NPM3, DDX3Y, ACBD4, DR1, C11orf68, CMTR1, CSMD2, DRD3, CDX1, C10orf95, LHX2, TXNRD2, MOCS3, FFAR3, PRG3, EN2, LOC728739, ZNF433, PURB, TSPAN17, AVP, COQ8B, ZNF598,
CABP2, CABIN1, ISG20L2, UCMA, C1DP3, TAPBP, OR4K1, ADAT2, TMEM179, OTX1, CDH16, PITPNM3, OR10Q1, CRYM, CFL1P1, PPAN-P2RY11, PA2G4, TPM3P9, TKFC, COL4A1, PLAGL1, MTCP1, MRM1, LOC643387, SLC13A4,
THAP7, IZUMO1R, RITA1, CNNM4, DEFA5, LOC100130856, CPZ, MED26, H3C11, P2RY11, MBL1P, PCDHGB8P, AMDHD2, OR4C12, KCNJ11, KDM5D, OR11H4, PTDSS2, ZNF962P, MOGS, CNGA1, ZNF628, FASTKD2, IFNE, EVC,
GGA3, LYPD8, IFNA4, ZNF564, LOC100287728, DEFB1, MBD1, ZNF689, KIF12, WDR53, TCAP, HLF, CA7, CBLC, RDH14, LOC646127, LINC00921, TPT1P13, TBL2, MYPOP, MORF4, MIGA2, CALHM2, PGM2, DUSP8,
TMEM177, CYGB, PGAP6, DLX6, REEP6, ALDH1A2, ZNF341, LOC100287590, H4C13, PFAS, ZNF473, KRT6C, C1orf159, ZNF648, RETREG3, LOC100288570, TUBGCP4, RHBDL1, AKR1B10P1, TRIM50, EVPL, IGSF9B, LOC100418883, ZNF256, DTX3,
PIP5K1C, GLI4, RCE1, PPP1R16B, MAP3K12, MPP4, FBXW12, FOSL1, PRR11, DDX10, VAX2, PANX2, C18ORF21, PYDC2, PDE6H, HNRNPCL1, CCNP, GUCY2F, KRTAP1-4, LOC100129831, AMH, ZNF639, SFRP5, HOOK2, LINC00619,
RAP1GAP, KIT, CSNK1A1L, MSRA, TSPAN9, DLK2, TBCD, ACOT2, UBALD1, CRYBB2, HTR3B, THSD1, WDR62, ZBTB8OSP1, LINC00671, RNF113B, NCK2, PPP3R2, PRKCG, CUL1, ADSL, BAAT, PEX6, MTUS2, KCTD13,
VIPAS39, SLC17A9, CDKN2A, PIK3R5, FBXO10, ATXN7L2, RDM1, GLIS3-AS1, GP6, SEMA6C, YWHAH-AS1, PARD6A, OR2A5, VPS25, INKA2, AXIN1, GSTA2, FAM182B, DNASE1L1, CROCC, PPM1F, TMED6, TERF1, ALKBH4, PITX2,
LOC100289143, CTDSPL2, B3GNT3, LOC441228, LCE2C, CTAGE15, SHISAL1, HAPLN3, NAIF1, SECTM1, EIF3LP3, TNNC1, EPB41L4A-AS1, CRYBB2P1, ATG16L2, IQSEC2, KRTAP6-2, PDZD4, ADRA2C, GPBAR1, MIOS, RPTOR, DMC1, ZNF3, OR1L4,
OVOL3, CRNN, LMTK2, CATSPERQ, MOGAT3, CRABP2, ALPL, TUBA8, ARVP6125, PRB4, FLJ11292, WFDC1, LRRC30, RUNX1T1, LINC01144, ENO3, DDX51, SLC37A4, DHRS4L2, INSL3, DGKD, SUV39H1, WDR18, BPIFB2, SLC7A3,
CYAT1, LOC171391, BRD9, BAHCC1, EEF1A1P32, ZNF557, VNN2, KLHL33, SETP10, ACTR3B, ARHGEF25, UBE2O, WFIKKN1, DRC5, SERPINB10, LOC400553, ZNF479, CYP1A1, TFAMP1, PRAG1, TMPRSS9, ZFYVE27, CYP4F35P, DALRD3, RRP7BP,
B4GALNT3, C19orf48P, PRCC, NLGN4Y, RBBP8NL, TOM1, RGS7, POLR1B, ZNF324B, CACTIN, QTRT1, ART3, SNAP47, FBRS, KCNJ15, ZNF771, ETV4, FBXO41, HDHD5, RBBP6, SOFU1, HS3ST3B1, CUL9, NDST2, ZGPAT,
PLXNA2, SET, CDAN1, DND1P2, SYTL1, FETUB, TEF, TNK2, PGAP3, DLG4, LOC646719, QTGAL, LINC00852, CCAR2, JMJD4, LYSMD4, VSTM2L, SLC39A5, TRIM46, ITGA2B, UBE2I, PTK7, RHBG, LTK, IDUA,
PUS3, SLC2A12, TRABD2A, RIPOR1, DMRT3, LIN7A, KHDC3L, INTS5, TDO2, GPR173, PF4V1, PROKR2, AVPR1A, MIEF2, RAD51, F7, CCDC43, LRRC14, COMMD7, MUCL1, ZNF559, KBTBD8, PMS2P9, TBX15, CAMP,
ITPR1, LBX2-AS1, BRSK2, IFIT1, GP1BB, MSLN, COL13A1, FOXH1, ZNF322P1, POFUT1, INO80E, TPO, PSD4, SBNO2, ZBTB44, RPRML, SHANK3, TTTY10, ZNF346, FGD1, CNIH2, ZNF519, ZNF444, LOC401242, COQ8A,
CD177, FBXO44, CATSPERZ, HPCA, TMED1, PVT1, MGC12916, TTTY4B, HORMAD2, RNF151, TMEM207, PGC, HMGB3P30, OR4P4, GLE1, MRC1, CSTF1, AHSG, BTBD6, H4C12, CHTF18, MED18, PIGF, H2AC4, VIL1,
INTS15, ST3GAL3, SMARCE1, SPTBN2, RAB40AL, TUSC1, IL38, EXT1, SHANK2, ABHD14B, ANGPTL8, HDC, THPO, KDM8, TCL1A, RRP9, ZNF148, RSL24D1P11, UBE3B, MARCHF9, ZKSCAN5, SNAI2, TNFSF9, RPS10P7, SPATA2L,
RGS19, FAM186B, CELSR3, ATP5MJ, BCL7A, LOC729839, COL23A1, TULP2, PEX26, AMBRA1, PDXP, TUBA3C, NAF1, MGAT1, ASPDH, OR10G3, H3C6, RHOT2, SSR2, FGF18, GGCT, SYPL2, PLPP7, NUP85, CYP1A2,
KRTAP4-3, CCAR1, GPR142, NPPC, TAF1C, APRG1, COPZ1, MRM3, RIN1, ZNF575, AMER3, ARMCX4, ANXA2P3, RAB11FIP2, KHDC1, A4GALT, DUSP5P1, S100P, DSTNP3, SPTBN4, URB2, TRIM23, SPDYE1, CRYBB3, TRIM69,
TRAPPC6B, ABHD13, MGRN1, LYZL4, IER5, DUSP23, SPATA31E1, JRK, MAFA, SFPQ, ABCB8, BPIFB3, BCL7B, POMT1, EXOSC10, ANKRD49, H3C12, NDUFAF6, CRHR1, SOX15, LINC00324, SSU72P1, NCAPH2, KLK5, SYNPR,
AFF3, TNP2, ZBTB48, BARX1, ADORA2B, MBLAC1, OR1I1, ADAR, HAAO, ABCC12, ATP5PF, PPP4C, TRHDE, NOTCH2NLA, UBTF, AMZ2P1, TMEM52, TCF25, HBM, TPT1P8, MOSMO, SLC35G4, ACTBL2, MED19, OR2V2,
WIPF3, GJB5, CCDC71, IGFBPL1, TBC1D3P5, WDR93, WIZ, MDGA1, PLCXD1, RPL21P44, ACD, PGA3, DLX6-AS1, ZNF320, DIO3, LOC346329, ATXN7L1, ANAPC2, RHCG, OVCA2, YPEL4, CACNB3, RFWD3, ZNF416, PKIG,
DUS2, PHLDB3, SH3GL1, TAF6, LY6E, RPS26, LY6S-AS1, SELE, PRR7, OTOP3

Gene list: pontine raphe nucleus, left
